Curated Gene Ontology annotations of one organism
Evidence codes: EXP inferred from experiment

gallate 1-beta-glucosyltransferase activity (molecular function, GO:0047913)
- UGT84A13 (Gallate 1-beta-glucosyltransferase): enables, EXP PMID:24412325

Organism: Quercus robur
